Organism: Homo sapiens
Source: Harmonizome dataset WikiPathways Pathways 2024
Set type: pathway
Association: protein-pathway associations from curated pathways
Measurement: association by literature curation

Genes (29):
AHCY, AHCYL2, ALDH1L1, AMT, ATIC, BHMT, CHDH, DHFR, DNMT1, DNMT3A, DNMT3B, FOLH1, FTCD, GART, GLRX, MAT1A, MAT2B, MTFMT, MTHFD1, MTHFD1L, MTHFD2, MTHFR, MTHFS, MTR, MTRR,
SHMT1, SHMT2, TCN2, TYMS

Gene set: One carbon metabolism
Link: https://www.wikipathways.org/pathways/WP241.html
